Organism: Mus musculus
Source: Enrichr library KOMP2 Mouse Phenotypes 2022
Set type: genes associated with a phenotype
Resource: https://www.mousephenotype.org/

Genes (32):
Cyb561, Xylb, Ablim1, Pbx3, Mta1, Rhbdf2, Trpc3, Fam117b, Xbp1, Rnf169, Dhx40, Akt2, Rxrg, Fgl1, Eif2b5, Ctnnb1, Tnfaip1, Myo7a, Phex, Mysm1, Angel1, Smyd5, Mrps35, Epc1, Pgd,
Fkbp10, Mpi, Kcnj16, Cgas, Fbxo11, Entpd1, Acp2

Gene list: Abnormal Bone Mineralization (MP:0002896)
